Organism: Mus musculus
Source: miEAA, miRTarBase mature

microRNAs (3):
- mmu-miR-19b-3p
- mmu-miR-223-3p
- mmu-miR-3087-3p

microRNA set: Tm9sf3
